Organism: Homo sapiens
Source: Probes & Drugs

Targets (4):
- AR (androgen receptor): biochemical pActivity 4.52
- ESR1 (estrogen receptor 1): antagonist; biochemical pActivity 9.22; cellular pActivity 9.68
- NR3C1 (nuclear receptor subfamily 3 group C member 1): biochemical pActivity 5.04
- PGR (progesterone receptor): biochemical pActivity 6.27; cellular pActivity 8.75

Compound: AZD-9496
